# tRNA aminoacylation (GO:0043039)

Organism: Homo sapiens
Source: miEAA, GO Annotations indirect mature

microRNAs (86):
- hsa-miR-3199
- hsa-miR-365b-5p
- hsa-miR-4722-5p
- hsa-miR-3929
- hsa-miR-4713-5p
- hsa-miR-2114-5p
- hsa-miR-6872-3p
- hsa-miR-6853-5p
- hsa-miR-222-3p
- hsa-miR-552-3p
- hsa-miR-532-3p
- hsa-miR-661
- hsa-miR-24-3p
- hsa-miR-4296
- hsa-miR-6864-3p
- hsa-miR-4266
- hsa-miR-8055
- hsa-miR-6508-3p
- hsa-miR-4478
- hsa-miR-3116
- hsa-miR-4265
- hsa-miR-149-5p
- hsa-miR-4438
- hsa-miR-3614-5p
- hsa-miR-7977
- hsa-miR-1976
- hsa-miR-640
- hsa-miR-4768-3p
- hsa-miR-6840-3p
- hsa-miR-6727-3p
- hsa-miR-1245a
- hsa-miR-2861
- hsa-miR-8062
- hsa-miR-6134
- hsa-miR-6791-3p
- hsa-miR-129-5p
- hsa-miR-5690
- hsa-miR-4539
- hsa-miR-4726-5p
- hsa-miR-186-5p
- hsa-miR-6747-3p
- hsa-miR-4640-5p
- hsa-miR-30a-5p
- hsa-miR-3672
- hsa-miR-6794-3p
- hsa-miR-455-5p
- hsa-miR-7151-3p
- hsa-let-7f-5p
- hsa-miR-8052
- hsa-miR-34b-3p
- hsa-miR-4324
- hsa-miR-20b-3p
- hsa-miR-6500-3p
- hsa-miR-4794
- hsa-miR-6829-3p
- hsa-miR-365a-5p
- hsa-miR-6884-5p
- hsa-miR-8079
- hsa-miR-6732-3p
- hsa-miR-6504-3p
- hsa-miR-4322
- hsa-miR-3664-5p
- hsa-miR-8057
- hsa-miR-664a-5p
- hsa-miR-4695-5p
- hsa-miR-4797-5p
- hsa-miR-3680-5p
- hsa-miR-6869-5p
- hsa-miR-4284
- hsa-miR-16-5p
- hsa-miR-6735-3p
- hsa-miR-4279
- hsa-miR-544b
- hsa-miR-504-5p
- hsa-miR-146a-3p
- hsa-miR-5588-3p
- hsa-miR-1200
- hsa-miR-514a-5p
- hsa-miR-4524a-3p
- hsa-miR-4779
- hsa-miR-660-3p
- hsa-miR-485-5p
- hsa-miR-4722-3p
- hsa-miR-4714-5p
- hsa-miR-2116-3p
- hsa-miR-4999-3p
